GO term: regulation of mitotic cell cycle spindle assembly checkpoint
Species: Aspergillus nidulans FGSC A4
Database: Gene Ontology annotations
Description: Any process that modulates the rate, frequency, or extent of the mitotic cell cycle spindle assembly checkpoint, a cell cycle checkpoint that delays the metaphase/anaphase transition of a mitotic nuclear division until the spindle is correctly assembled and chromosomes are attached to the spindle.
Identifier: GO:0090266
Parent terms: is a regulation of mitotic nuclear division; is a regulation of mitotic sister chromatid separation; is a regulation of mitotic metaphase/anaphase transition; is a regulation of mitotic sister chromatid segregation; is a regulation of mitotic spindle checkpoint
Regulates: regulates mitotic spindle assembly checkpoint signaling
Child terms with annotated genes: positive regulation of mitotic cell cycle spindle assembly checkpoint (1); negative regulation of mitotic spindle assembly checkpoint signaling (1)
Aspect: biological process
Evidence codes: IEA electronic annotation

Genes annotated directly (3):
- ANIA_01545 (protein phosphatase 2A regulatory subunit CDC55): involved in, IEA
- ANIA_03927 (inositol phosphosphingolipid phospholipase): involved in, IEA
- ANIA_05815 (aurora family serine/threonine-protein kinase): involved in, IEA

Further genes annotated to more specific terms (1):
ANIA_05495
